Set: PMC10157711-OS-15-1333-s001.docx-0-Down-regulation
Species: Homo sapiens
Database: Enrichr library Rummagene signatures
Study: PMC10157711
Set type: gene sets mined from supplementary tables of open-access papers
Resource: https://rummagene.com/

Labelled down (30):
- ADGRL4 (adhesion G protein-coupled receptor L4)
- AVL9 (AVL9 cell migration associated)
- CLDN9 (claudin 9)
- ENTPD3 (ectonucleoside triphosphate diphosphohydrolase 3)
- GPR176 (G protein-coupled receptor 176)
- IFNA1 (interferon alpha 1)
- IFNA10 (interferon alpha 10)
- IFNA13 (interferon alpha 13)
- IFNA14 (interferon alpha 14)
- IFNA16 (interferon alpha 16)
- IFNA17 (interferon alpha 17)
- IFNA2 (interferon alpha 2)
- IFNA21 (interferon alpha 21)
- IFNA4 (interferon alpha 4)
- IFNA5 (interferon alpha 5)
- IFNA6 (interferon alpha 6)
- IFNA7 (interferon alpha 7)
- IFNA8 (interferon alpha 8)
- KRT35 (keratin 35)
- LIN7B (lin-7 cell polarity scaffold B)
- NPR3 (natriuretic peptide receptor 3)
- PANX2 (pannexin 2)
- PCDHAC1 (protocadherin alpha subfamily C, 1)
- PIGK (phosphatidylinositol glycan anchor biosynthesis class K)
- PTGIS (prostaglandin I2 synthase)
- RAD51 (RAD51 recombinase)
- SELENOI (selenoprotein I)
- SLC6A3 (solute carrier family 6 member 3)
- TACR3 (tachykinin receptor 3)
- TRIM44 (TRIM family member 44)
